siderophore biosynthetic process
Homo sapiens, Harmonizome dataset GO Biological Process Annotations 2023

The chemical reactions and pathways resulting in the formation of siderophores, low molecular weight Fe(III)-chelating substances made by aerobic or facultatively anaerobic bacteria, especially when growing under iron deficient conditions. The complexes of Fe(3+)-siderophores have very high stability constants and are taken up by specific transport systems by microorganisms; the subsequent release of iron requires enzymatic action. (Gene Ontology, GO_0019290)

Link: http://amigo.geneontology.org/amigo/term/GO_0019290
Set type: biological process
Association: gene-biological process associations from curated gene annotations
Measurement: association by literature curation

Genes (1):
BDH2
